Set: Schimke immunoosseous dysplasia
Species: Homo sapiens
Database: Enrichr library Rare Diseases AutoRIF ARCHS4 Predictions
Set type: genes associated with a disease
Resource: https://amp.pharm.mssm.edu/geneshot/

Genes (200):
DNM2, ELL, METRNL, UNC93B1, SDF4, MAN2B1, EHBP1L1, BAX, ARAP1, PNPLA6, CTSH, IL13RA1, KIAA2013, LASP1, GRN, OGFR, ABCD1, MYO9B, NFKB2, WDR1, TMBIM1, CAPG, FLNA, CSF1R, LHFPL2,
SLC36A1, CCR5, SLC8B1, CTSS, PLEKHO2, FLVCR2, FBRS, WDR81, PTBP1, RELB, NCKAP1L, TYMP, RNH1, STAB1, CSNK1G2, SQOR, CLCN7, SLC38A10, CHPF2, EFHD2, DPP7, MAPKAPK2, ARHGAP4, LAMP1, SPI1,
CD14, TYK2, VASP, RAB5C, EHD4, PIEZO1, TBC1D2B, PLCB3, CREG1, CMKLR1, FHOD1, XAB2, GNS, TRAPPC10, REXO1, GRINA, GAA, TNFRSF1B, EHD1, FBXW5, GNAI2, CTSZ, SPHK1, PPM1M, ACP2,
TBC1D2, ANXA11, MGAT1, SUN2, MYH9, MOGS, TOM1, ISY1-RAB43, EML3, AP5Z1, CYFIP1, MVP, GRK6, CHMP4B, TEP1, CD68, KLF13, C1QA, DOCK2, IGF2R, FTL, SIGLEC1, SH3BP1, U2AF2, TTC7A,
CAPZB, CCR1, NINJ1, ZDHHC5, UPF1, TLN1, ABCC1, NUCB1, KHNYN, AMDHD2, PIK3AP1, PACSIN2, OSCAR, CHST11, ELF4, TMEM127, TGOLN2, GRK2, ADCY7, FCGRT, LGALS9, PI4K2A, TMEM259, ANAPC2, TSPAN4,
TICAM1, RPS6KA1, TNIP1, STAT6, PPP1R18, USF2, SBNO2, PLEKHM2, FLII, PPP6R1, NAGLU, ARHGEF2, PIK3R5, PHRF1, CTSD, CCDC71, CTSB, PARP4, CYTH1, LILRB4, DCAF15, IFI30, MGAT4B, GAK, ACP5,
AP5B1, CYBB, RAPGEF1, SEPTIN9, TCIRG1, LGMN, KCNQ1, CMTR1, SLC16A3, VAC14, RPS6KA4, CEBPB, CSK, FURIN, PSAP, PGAP6, HLA-A, TREM2, SLC15A3, TNFRSF14, SZRD1, PILRA, BCL3, APH1A, CYP27A1,
ZYX, TNFRSF1A, CYBA, PLXND1, CTDSP1, TAOK2, TRIM25, GNB2, SEC61A1, NPL, ARHGEF18, ZC3H12A, LRP10, EMILIN2, C1QC, KLF16, IL10RA, SLC4A2, RAB7B, RAB35, CORO1B, RAB20, TPCN1, DBNL, AP1B1
